Organism: Homo sapiens
Source: Enrichr library GWAS Catalog 2025
Set type: genes mapped to variants associated with a trait
Resource: https://www.ebi.ac.uk/gwas

Genes (24):
- ACTR1A (actin related protein 1A)
- ASCC3 (activating signal cointegrator 1 complex subunit 3)
- CYP2W1 (cytochrome P450 family 2 subfamily W member 1)
- DAB1 (DAB adaptor protein 1)
- ELAVL2 (ELAV like RNA binding protein 2)
- FOXP2 (forkhead box P2)
- KLHDC8B (kelch domain containing 8B)
- MDGA1 (MAM domain containing glycosylphosphatidylinositol anchor 1)
- MEIS1 (Meis homeobox 1)
- MSRA (methionine sulfoxide reductase A)
- MYO1H (myosin IH)
- NADK (NAD kinase)
- NAV1 (neuron navigator 1)
- NT5C2 (5'-nucleotidase, cytosolic II)
- OAZ3 (ornithine decarboxylase antizyme 3)
- PHF2 (PHD finger protein 2)
- PML (PML nuclear body scaffold)
- PSMC3 (proteasome 26S subunit, ATPase 3)
- PTH1R (parathyroid hormone 1 receptor)
- RBFOX1 (RNA binding fox-1 homolog 1)
- RBM6 (RNA binding motif protein 6)
- SMAD5 (SMAD family member 5)
- VRK2 (VRK serine/threonine kinase 2)
- ZNF585B (zinc finger protein 585B)

Gene set: INSOMNIA SYMPTOMS (NEVER/RARELY VS. USUALLY)
